CTD Gene-Disease Associations
Organism: Homo sapiens
Source: Harmonizome
Disease-gene interactions from manually curated literature

PIP5K1C (Lethal Congenital Contractural Syndrome 3)
INS (Diabetes Mellitus, Insulin-Dependent, 2)
MSRB3 (DEAFNESS, AUTOSOMAL RECESSIVE 74)
ELN, DLG4, BAZ1B, GTF2I, GTF2IRD1 (Williams Syndrome)
CRELD1 (Atrioventricular Septal Defect, Partial, with Heterotaxy Syndrome)
NEFL (Charcot-Marie-Tooth disease, Type 2E)
LRP4 (Syndactyly Cenani Lenz type)
TMPRSS3 (DEAFNESS, AUTOSOMAL RECESSIVE 8)
HOXA13 (Preaxial deficiency, postaxial polydactyly and hypospadias)
CACNA1A (MIGRAINE, FAMILIAL HEMIPLEGIC, 1)
TLL1 (Atrial Septal Defect 6)
KCNJ18 (THYROTOXIC PERIODIC PARALYSIS, SUSCEPTIBILITY TO, 2)
STIL (Microcephaly, Primary Autosomal Recessive, 7)
NR0B1 (ADRENAL HYPOPLASIA, CONGENITAL)
IHPS3 (Pyloric Stenosis, Infantile Hypertrophic, 3)
MYH9 (Deafness, autosomal dominant nonsyndromic sensorineural 17)
MYP2 (Myopia 2)
COG4 (CONGENITAL DISORDER OF GLYCOSYLATION, TYPE IIj; Congenital disorder of glycosylation type IIj (CDG-IIj) is an extremely rare form of CDG syndrome (see this term) characterized clinically in the single reported case to date by seizures, some dysmorphic features, axial hyponia, slight peripheral hypertonia and hyperreflexia. (Orphanet Rare Disease Ontology, Orphanet_263501))
DFNB38 (Deafness, Autosomal Recessive 38)
EMWX (Episodic Muscle Weakness, X-Linked)
DSP (Cardiomyopathy dilated with Woolly hair and keratoderma)
IDDM3 (Diabetes Mellitus, Insulin-Dependent, 3)
SLC19A3 (Basal ganglia disease, biotin-responsive)
SPATA7, RDH12 (Leber Congenital Amaurosis 3)
SACK1H (Amelogenesis Imperfecta, Type III)
PLOD3 (Bone Fragility with Contractures, Arterial Rupture, and Deafness)
JAK2, EZH2, TNF, COL1A2, IL6 (Primary Myelofibrosis; A myeloma that is located_in the bone marrow which results_in bone marrow being replaced by fibrous (scar) tissue. (Human Disease Ontology, DOID_4971))
TTN (Cardiomyopathy, Dilated, 1g)
CYP7B1 (Spastic paraplegia type 5A, recessive)
ZFYVE27 (Spastic Paraplegia 33, Autosomal Dominant)
